GO term: IMP metabolic process
Species: Canis lupus familiaris
Database: Gene Ontology annotations
Description: The chemical reactions and pathways involving IMP, inosine monophosphate.
Identifier: GO:0046040
Synonyms: IMP metabolism
Parent terms: is a purine ribonucleotide metabolic process; is a purine ribonucleoside monophosphate metabolic process
Child terms with annotated genes: IMP biosynthetic process (14); IMP catabolic process (5)
Aspect: biological process
Evidence codes: IBA biological aspect of ancestor; IEA electronic annotation; ISS sequence or structural similarity

Genes annotated directly (5):
- ADSS1 (adenylosuccinate synthase 1): involved in, IBA; IEA
- ADSS2 (adenylosuccinate synthase 2): involved in, IBA; IEA
- HPRT1 (hypoxanthine phosphoribosyltransferase 1): involved in, ISS
- LOC106559724 (cytosolic purine 5'-nucleotidase-like): involved in, IBA; IEA
- NT5C2 (5'-nucleotidase, cytosolic II): involved in, IEA

Further genes annotated to more specific terms (18):
ADSL, XDH, AMPD3, PNP, AMPD1, A0A8I3NB76, GART, APRT, PPAT, PAICS, A0A8I3NBQ2, NT5C1A, AMPD2, ATIC, NT5C, PRTFDC1, URAD, PFAS
